GO term: positive regulation of mitotic sister chromatid segregation
Species: Xenopus laevis
Database: Gene Ontology annotations
Description: Any process that starts or increases the frequency, rate or extent of sister chromatid segregation during mitosis.
Identifier: GO:0062033
Parent terms: is a regulation of mitotic sister chromatid segregation; is a positive regulation of chromosome segregation; is a positive regulation of chromosome organization
Regulates: positively regulates mitotic sister chromatid segregation
Aspect: biological process
Evidence codes: ISS sequence or structural similarity

Genes annotated directly (2):
- aurkb.L (aurora kinase B L homeolog): acts upstream of or within, ISS
- aurkb.S (aurora kinase B S homeolog): acts upstream of or within, ISS
